# BL2229 (FIGNL1)

Organism: Homo sapiens
Source: Harmonizome dataset NURSA Protein Complexes
Set type: protein complex
Association: protein-protein complex associations by identification of protein in complex recovered using IP-MS
Measurement: protein complex by immuno-precipitation followed by mass spectrometry

Genes (183):
FASN, CPSF7, CSTF3, RPS27A, HSP90AB1, SPTBN1, SEC31A, TRIP13, WTAP, TRIM28, RPL8, PRDX2, CDC5L, CCT6A, YWHAQ, ELAVL1, SF3B2, SCAF4, FLNA, SMARCA4, NUMA1, P4HB, SEC13, TFG, ACTB,
HNRNPK, NACA, HSPA6, QPRT, ICE1, DSG1, SNRNP200, PCBP2, RBM12, RPLP0, HSP90B1, ZNF609, ARHGEF2, RAB33B, NPM1, SMC2, ACTL6A, YLPM1, NONO, HNRNPUL1, TCOF1, WDR5, TRIM21, CLASP1, U2AF1,
UBE2K, NDRG1, SNRNP40, DDX17, HNRNPA1, CAD, TPI1, RTN3, RFX5, LDHA, HSPA8, RIF1, ANXA2, AIMP2, SYMPK, NUDT21, RPS2, HSPA1B, MATR3, ACTBL2, POLDIP3, HNRNPU, TOP2A, GAPDH, EPRS1,
ENO1, SHMT1, RBM25, GPI, RBM39, SCYL2, PPFIA3, PBRM1, RANGAP1, NCOA5, SMARCE1, MKI67, PARP1, SMARCC2, AHNAK, U2AF2, TPR, MARS1, PPFIA4, ARID2, PKM, HSPA1L, PRPF19, GTF3C5, ALDOA,
CBLL1, EIF4A3, SFPQ, HSPB1, SMARCB1, SNRPB2, PPP1CC, SF3B1, TAF10, KPNA2, SEPTIN2, DLST, MYH9, DHX15, HSPA5, GTF2I, HSPA9, RUVBL1, HNRNPF, YBX1, NT5C, PTBP1, DDX39A, TOP2B, C4B,
INF2, RFC3, DDX5, IQGAP1, PPP2CA, RANBP2, TUBB, HNRNPAB, CCAR2, PUF60, TARDBP, EEF1A1, PSAT1, RBBP4, SF3A1, HDAC1, FIRRM, DLAT, ZFR, SAFB, TKT, HCFC1, SMC3, DHX9, FIGNL1,
RPSA, TUBA1B, VIM, ACTC1, EFTUD2, NAT10, DDX3X, TAF15, HSP90AA1, PDCD10, PEBP1, BUB3, DCD, MOB1A, SF3B3, PPFIA1, RFXAP, STAT3, UBA1, ANXA1, HNRNPH2, EEF1A2, RACGAP1, PCBP1, TUBA3E,
PTPN23, SNRPA1, LMNA, SMARCC1, SEC16A, RBMXL1, VPS4A, FUBP1
